Relations of Homo sapiens TM4SF4 in curated interaction databases, through Pathway Commons

TM4SF4 interacts with APH1B (IntAct/BioGRID) [PMID 32296183]; APP (BIND); ATF2 (BIND) [PMID 15546613]; CD79A (IntAct/BioGRID) [PMID 32296183]; CEBPA (BIND) [PMID 15588942]; CEBPD (BIND) [PMID 15588942]; CEBPE (BIND) [PMID 15588942]; CLEC17A (IntAct/BioGRID) [PMID 32296183]; CMTM2 (IntAct/BioGRID) [PMID 32296183]; CREB3 (IntAct/BioGRID) [PMID 21516116, 31515488]; CREBBP (BIND) [PMID 15619633]; DNMT1 (BIND) [PMID 15688037]; DNMT3A (BIND) [PMID 15688037]; DNMT3B (BIND) [PMID 15688037]; E2F1 (BIND) [PMID 10766737, 11799067]; E2F2 (BIND) [PMID 10766737]; E2F3 (BIND) [PMID 10766737]; E2F4 (BIND) [PMID 10766737, 11799067, 15525513, 15782160]; ELP3 (BIND) [PMID 15616580]; ERGIC3 (IntAct/BioGRID) [PMID 32296183]; FATE1 (IntAct/BioGRID) [PMID 25416956]; FFAR2 (IntAct/BioGRID) [PMID 32296183]; GJB1 (IntAct/BioGRID) [PMID 32296183]; GJB4 (IntAct/BioGRID) [PMID 32296183]; GJB5 (IntAct/BioGRID) [PMID 32296183].
TM4SF4 interacts with GLP1R (BioGRID) [PMID 26272612]; GPR101 (IntAct/BioGRID) [PMID 32296183]; GPR37L1 (IntAct/BioGRID) [PMID 32296183]; GPR42 (IntAct/BioGRID) [PMID 32296183]; GPX8 (IntAct/BioGRID) [PMID 32296183]; H3-4 (BIND) [PMID 15619633, 16025112]; H4C1 (BIND) [PMID 15688037]; H4C11 (BIND) [PMID 15688037]; H4C12 (BIND) [PMID 15688037]; H4C13 (BIND) [PMID 15688037]; H4C14 (BIND) [PMID 15688037]; H4C15 (BIND) [PMID 15688037]; H4C16 (BIND) [PMID 15688037]; H4C2 (BIND) [PMID 15688037]; H4C3 (BIND) [PMID 15688037]; H4C4 (BIND) [PMID 15688037]; H4C5 (BIND) [PMID 15688037]; H4C6 (BIND) [PMID 15688037]; H4C8 (BIND) [PMID 15688037]; H4C9 (BIND) [PMID 15688037]; HDAC1 (BIND) [PMID 15619633, 15688037]; HDAC2 (BIND) [PMID 15619633]; HDAC3 (BIND) [PMID 15619633]; HDAC4 (BIND) [PMID 15619633]; HDAC5 (BIND) [PMID 15619633].
TM4SF4 interacts with HES1 (BIND) [PMID 15546612]; HNF1A (BIND) [PMID 14988562]; HNF4A (BIND) [PMID 14988562]; JUN (BIND) [PMID 15546613]; KAT2B (BIND) [PMID 15616580]; KCNK5 (IntAct/BioGRID) [PMID 32296183]; KRT25 (BIND) [PMID 15546612]; LHFPL5 (IntAct/BioGRID) [PMID 32296183]; MECP2 (BIND) [PMID 14633992]; MEP1B (IntAct) [PMID 27180358]; ONECUT1 (BIND) [PMID 14988562]; OPRM1 (IntAct/BioGRID) [PMID 32296183]; PIAS2 (BIND) [PMID 15580267]; POLR2A (BIND) [PMID 15546612]; RBL2 (BIND) [PMID 15525513]; RBPJ (BIND) [PMID 15546612]; REST (BIND) [PMID 15035981]; SLC10A6 (IntAct/BioGRID) [PMID 32296183]; SLC6A1 (BioGRID) [PMID 26264872]; SMARCA4 (BIND) [PMID 15035981, 15616580]; SMARCA5 (BIND) [PMID 15616580]; SMARCC2 (BIND) [PMID 15035981]; SP1 (BIND) [PMID 15619633]; SP3 (BIND) [PMID 15619633]; SUPT16H (BIND) [PMID 15546612].
TM4SF4 interacts with TBXA2R (IntAct/BioGRID) [PMID 32296183]; TMEM14B (IntAct/BioGRID) [PMID 32296183].